Set: Chrysenes
Species: Homo sapiens
Database: Harmonizome dataset CTD Gene-Chemical Interactions
Link: http://ctdbase.org/detail.go?type=chem&acc=D002911
Set type: chemical
Association: gene-chemical associations by manual literature curation
Measurement: association by literature curation

Genes (20):
- AKR1C4 (aldo-keto reductase family 1 member C4)
- ESR2 (estrogen receptor 2)
- AKR1A1 (aldo-keto reductase family 1 member A1)
- CCL3 (C-C motif chemokine ligand 3)
- NOS3 (nitric oxide synthase 3)
- AKR1B10 (aldo-keto reductase family 1 member B10)
- NQO1 (NAD(P)H quinone dehydrogenase 1)
- CCL4 (C-C motif chemokine ligand 4)
- AKR1C3 (aldo-keto reductase family 1 member C3)
- CCL2 (C-C motif chemokine ligand 2)
- CCL5 (C-C motif chemokine ligand 5)
- CXCL8 (C-X-C motif chemokine ligand 8)
- AKR1C1 (aldo-keto reductase family 1 member C1)
- IL6R (interleukin 6 receptor)
- VEGFA (vascular endothelial growth factor A)
- AKR1C2 (aldo-keto reductase family 1 member C2)
- AKR7A3 (aldo-keto reductase family 7 member A3)
- AKR1B1 (aldo-keto reductase family 1 member B)
- CBR1 (carbonyl reductase 1)
- AKR7A2 (aldo-keto reductase family 7 member A2)
